Hmces (5-hydroxymethylcytosine (hmC) binding, ES cell specific)
Mus musculus, TFLink, small- and large-scale evidence

Targets (5):
- Gm10719
- Gm10720
- Gm10722
- Gm10717
- Gm10715
